Factor XII messenger RNA (FA12 mRNA)
Therapeutic Target Database, clinical trial target

Gene: F12
Synonyms: Hageman factor (mRNA); HAF (mRNA); Coagulation factor XII (mRNA)
Class: mRNA target
EC number: EC 3.4.21.38
Function: Prekallikrein is cleaved by factor XII to form kallikrein, which then cleaves factor XII first to alpha-factor XIIa and then trypsin cleaves it to beta-factor XIIa. Alpha-factor XIIa activates factor XI to factor XIa. Factor XII is a serum glycoprotein that participates in the initiation of blood coagulation, fibrinolysis, and the generation of bradykinin and angiotensin.

Drugs by highest clinical status
Clinical trial: methyl 5-[(4-tert-butylbenzoyl)amino]-2H-1,2,4-triazole-3-carboxylate (inhibitor)
